# edwards syndrome

Organism: Homo sapiens
Source: Harmonizome dataset DISEASES Text-mining Gene-Disease Association Evidence Scores
Set type: disease
Association: gene-disease associations from automated text-mining of biomedical literature
Measurement: association by text-mining

OMIM mapping confirmed by DO. [LS]. (Human Disease Ontology, DOID_1085)

Genes (111):
PAPPA, AFP, MALT1, CNDP2, BCL10, SERPINB11, SERPINB5, FPR1, TEF, PSG9, BIRC3, PTER, SERPINB10, ADAM12, APCDD1, FARSA, LGALS13, AGO2, BCL6, FOXP1, AMELY, FANCB, SULT2B1, UBE2B, AMELX,
STAM, FCGR1BP, NEUROD2, OSCAR, CLIC2, RBMS1, INHA, A1CF, MANEAL, LAMA1, EPB41L3, CST1, PURA, SERPINB2, PGF, DTNA, DCC, GZMK, CRIPTO, DAAM1, MTRR, ANTXR2, SKP1, OPHN1, ZFY,
OFD1, CTNNA1, GLRX, IGH, MLH3, TADA1, AGAP3, POLK, MCM8, MAP3K1, LARS1, TFRC, CSH1, TREH, ZIC2, TSPY10, TSPY3, CSH2, PIGF, CLPS, ALPG, ALPP, ALPL, SOX11, TTR,
CD5, SHH, PAEP, NDUFS2, GGT1, COL6A3, PIM2, DCLK3, GCDH, MNT, TMEM54, CRK, COL1A1, SIX3, GATA6, IGFBP3, TFPI2, IGFBP1, KLF6, ATM, PER1, ROCK1P1, BCL3, SRY, HRAS,
BCS1L, RASA1, IGHV3-9, GGT2P, PHYH, ROCK1, ANOS1, NOTCH1, NDUFB11, GAP43, CXCR5
